Organism: Sus scrofa
Source: Gene Ontology annotations
Aspect: molecular function
Evidence codes: IEA electronic annotation

Genes annotated directly (1):
- SLC25A45 (solute carrier family 25 member 45): enables, IEA

GO term: N(6),N(6),N(6)-trimethyl-L-lysine transmembrane transporter activity
Enables the transfer of N(6),N(6),N(6)-trimethyl-L-lysine from one side of a membrane to the other.
Identifier: GO:7770026
Parent terms: is a L-amino acid transmembrane transporter activity
